# ZFP30 (ZFP30 zinc finger protein)

Organism: Homo sapiens
Source: ChEA3 tissue library, fibroblast
Content: genes co-expressed with the factor in samples of this tissue

Co-expressed genes (300):
DHRS2 SLC9A3P2 OR7E19P ZNF723 ZNF699 MSH6 RP11-73B8.2 FRG2EP ZNF479 ESCO2 VN1R88P SFTA3 FTCD ZNF492 BNIP3P30 OR7H1P AACSP1 ZNF727 MSH2 ZNF733P AC004004.2 NKX2-1 RP11-561N12.2 ZNF679 OR2L13
ZNF98 BNIP3P35 C1QL4 CCDC144NL THAP12P8 BNIP3P31 ZNF676 UBTFL3 LIFR MEIOB MARK2P11 PSG9 ZNF849P FOXN2 ADARB1 H1-2 ZNF542P ZNF607 ZNF730 ZNF729 ZNF841 CH17-53B9.2 H2BC27P SKP2 MIMS1
MRGBP ZNF714 LRPPRC H1-4 CLPTM1L H2AC19 PRKCE NKX2-8 H2BC8 TEX19 WDR74 RP11-10F11.3 ZNF738 ZNF680P1 BCHE MPP7 AC092664.1 H2BC18 H3C8 MAPK9 ZNF257 MCFD2 H2AC11 RNMT LONRF2P1
H3C10 H2AC13 UBBP4 H2BC5 H3C15 H3C14 RP11-740C1.2 PCLO H2BC12 OR2X1P H2AZ2 RP11-312J18.5 RP11-440D17.2 RP11-359H18.2 ARHGEF10 RPL36A-HNRNPH2 PPM1B AC002310.11 SNAPC1 ZNF493 HELZ2 ZNF431 SPATA31C2 DPPA4 DEK
H3C3 SLCO4A1 CCT5 TRIP13 H3C12 NUCKS1 CTD-3105H18.16 GON4L ALPG RP1-34B20.21 RRP1 OGFR KRT18P42 LMNB2 H1-5 DNAH11 PKMP1 FEM1A ZNF45 DIDO1 ZNF736 GID8 NUP155 PREPL SPX
TCFL5 H2BC11 ZNF99 MAGEB6 H2BC9 LHX2 LSM14B FBXO11 UBE2QL1 H1-3 RPS4XP6 H2BC13 DYRK1A TTL MCM2 STOX1 NDUFV3 FIGNL1 H4C14 RP3-375P9.2 MESTP3 ZNF736P6Y OR4K7P DOCK2 THADA
CFAP251 H2AC6 ZNF354C CTD-2012B7.1 EIF3B EEF1A1P13 HNRNPA3P14 RPL7AP6 UBE2SP1 RP11-193H5.2 KBTBD11-OT1 H3C7 LMNB1 SPC24 VN1R85P SLC4A1 RP11-516A11.1 ARFGEF2 BACH1 ZNF354B NPM1P31 OR2L8 PSG2 SDC4 XRCC6P4
RP11-84H6.1 GTF2IP2 VDAC1P5 SUMO3 RP11-501C14.9 HLTF CCT5P2 AC002310.17 RPL13P12 UBE2MP1 RP11-175P19.2 RPL23AP76 KRT18P33 CTC-281F24.2 PPIAP31 CLK3P2 PDSS1P2 ZNF283 HNRNPA1P50 PPIAP26 CFL1P3 EIF2S3B BNIP3P29 RP3-486D24.1 H2BC4
HNRNPA1L3 ENO1P1 H2AC16 SRBD1 OTULIN RP11-153M3.1 BANF1P3 IL7R DDX27 UBTFL5 CTD-2561J22.2 HSP90AB3P TK1 RP11-159H22.1 SMCHD1 KRT18P38 ZNF404 CBX3P1 ICE1 KRT18P25 EEF1A1P42 CHMP4BP1 ZNF850 CNN2P7 ZNF221
AC016712.2 PHB1P7 KRT18P20 KRT18P16 SUMO2P1 ALYREF ZNF726 ZNF788P RPL13P CTD-3233P19.7 RP11-7D5.2 KRT8P14 CCT5P1 ZNF718 ANKRD1 RP11-490H24.5 AJAP1 RP11-140L24.4 RPL13AP3 PGAM5 HMGB1P12 TPI1P1 KRT18P36 AHCYP4 RPS10P28
LDHAP7 WDR76 KLHL11 RPL21P108 CAP1P2 AC138645.2 KRT18P2 RP11-79L9.2 RPS10P27 CBX3P5 ZFP82 TOPBP1 UHRF1 SLFN11 PCNT HNRNPA1P35 STAU1 CBX3 RP11-760D2.10 PPP4R1 NPM1P29 CTD-2063L20.1 PRELID3B EIF4HP1 AC138744.2
NEDD9 RPL23AP2 RP11-535M15.2 AC002069.5 TPD52 ZNF273 TRIO H2BC17 CTD-2140B24.4 ZNF780B GGA1 MPPED2 RPS3AP52 RP11-534L20.4 UQCRHL RP3-407E4.4 RPS4XP22 RP11-889L3.1 SUMO2P17 TMPO TP53AIP1 RP11-300D11.3 USP37 KRT8P44 HNRNPA1P38
